cellular bud site selection
Candida tropicalis MYA-3404, Gene Ontology annotations

The specification of the site where a daughter cell will form, in organisms that reproduce by budding. An example of this process is found in Saccharomyces cerevisiae.

Identifier: GO:0000282
Parent terms: is a establishment of cell polarity; is a mitotic cell cycle process; part of mitotic cytokinesis
Child terms with annotated genes: axial cellular bud site selection (1); bipolar cellular bud site selection (2)
Aspect: biological process
Evidence codes: IEA electronic annotation

Genes annotated directly: acts upstream of or within, IEA (7):
- SEC15 (Rab GTPase-binding exocyst subunit)
- BUD2 (Bud2p)
- RSR1 (Ras family GTPase)
- BNI1 (formin)
- RAX2 (Rax2p)
- SPA2 (Spa2p)
- CHT3 (Cht3p)

Further genes annotated to more specific terms (3):
CRZ1, INT1, MYO5
